TDRD7 (Homo sapiens): relations recorded in curated interaction databases

TDRD7 interacts with ATXN2 (IntAct/BioGRID/HPRD) [PMID 16713569]; AURKA (HPRD) [PMID 11903063]; BUB1 (IntAct/BioGRID) [PMID 24412244]; CABLES1 (HPRD) [PMID 11527406]; CAMSAP2 (BioGRID) [PMID 34079125]; CCND1 (IntAct/BioGRID) [PMID 24412244]; CDK17 (IntAct/BioGRID/HPRD) [PMID 10727952, 11527406, 14603251, 26186194, 28514442]; CDKN2A (IntAct/BioGRID) [PMID 21988832]; CHCHD2 (IntAct/BioGRID) [PMID 24981860]; CIRBP (IntAct/BioGRID) [PMID 24981860]; CKAP5 (HPRD) [PMID 11903063]; CORO2B (HPRD) [PMID 11903063, 14603251]; CPEB4 (BioGRID) [PMID 29395067]; CTNNA1 (IntAct/BioGRID) [PMID 24412244]; DCC (IntAct/BioGRID) [PMID 24412244]; DDX19B (BioGRID) [PMID 29395067]; DLC1 (IntAct/BioGRID) [PMID 24412244]; FOXF2 (BioGRID) [PMID 33961781]; FRAT1 (BioGRID) [PMID 21988832]; FTL (BioGRID) [PMID 33961781]; FXR1 (IntAct/BioGRID) [PMID 21653829]; GABPB1 (IntAct/BioGRID/HPRD) [PMID 16189514, 25416956, 26186194, 28514442, 33961781]; HSPD1 (IntAct/BioGRID) [PMID 30021884]; IGF2BP2 (BioGRID) [PMID 29395067]; INS (BioGRID) [PMID 32457219].
TDRD7 interacts with KIF1B (BioGRID) [PMID 29395067]; LARP4B (BioGRID) [PMID 35831314]; MAGEA8 (BioGRID) [PMID 21516116]; MEX3B (BioGRID) [PMID 29395067]; MKRN2 (BioGRID) [PMID 29395067]; MLH1 (IntAct/BioGRID) [PMID 24412244]; MLH3 (IntAct/BioGRID) [PMID 24412244]; MRE11 (IntAct/BioGRID) [PMID 24981860]; MSH2 (IntAct/BioGRID) [PMID 24412244]; MUTYH (IntAct/BioGRID) [PMID 24412244]; NLGN3 (IntAct/BioGRID) [PMID 21653829]; NRAS (IntAct/BioGRID) [PMID 24412244]; NUP43 (BioGRID) [PMID 26912792]; ODC1 (IntAct/BioGRID) [PMID 24412244]; PABPC1 (BioGRID) [PMID 29395067]; PAIP1 (BioGRID) [PMID 29395067]; PIMREG (IntAct/BioGRID) [PMID 26186194, 28514442, 33961781]; PIPSL (BioGRID) [PMID 33961781]; S100A2 (BioGRID) [PMID 33961781]; SHANK3 (IntAct/BioGRID) [PMID 21653829]; STK11 (IntAct/BioGRID) [PMID 24412244]; TACC1 (IntAct/BioGRID) [PMID 14603251]; TDRD3 (BioGRID) [PMID 29395067]; VHL (BioGRID) [PMID 35205757]; ZC3HAV1 (BioGRID) [PMID 29395067].
TDRD7 interacts with ZNF768 (IntAct/BioGRID) [PMID 24981860].